# gpd1l

Organism: Homo sapiens
Source: Harmonizome dataset GeneRIF Biological Term Annotations
Set type: biological term
Association: gene-biological term associations from literature-supported statements describing functions of genes
Measurement: association by literature curation

glycerol-3-phosphate dehydrogenase 1-like. The protein encoded by this gene catalyzes the conversion of sn-glycerol 3-phosphate to glycerone phosphate. The encoded protein is found in the cytoplasm, associated with the plasma membrane, where it binds the sodium channel, voltage-gated, type V, alpha subunit (SCN5A). Defects in this gene are a cause of Brugada syndrome type 2 (BRS2) as well as sudden infant death syndrome (SIDS). [provided by RefSeq, Jul 2010] (NCBI Entrez Gene Database, 23171)

Genes (6):
MIR210, GPD1L, SCN5A, CASQ2, NOS1AP, HIF1A
